Relations of Homo sapiens SPIDR in curated interaction databases, through Pathway Commons

SPIDR interacts with APEX1 (BioGRID) [PMID 28986522]; BLM (IntAct/BioGRID) [PMID 23509288]; DHX9 (BioGRID) [PMID 36038948]; EIF2AK2 (BioGRID) [PMID 36038948]; FAM83F (BioGRID) [PMID 33961781]; FANCA (IntAct) [PMID 23509288]; FANCM (IntAct/BioGRID) [PMID 23509288]; FIGNL1 (IntAct/BioGRID) [PMID 23509288, 23754376, 31665741]; FOXL1 (IntAct/BioGRID) [PMID 25609649]; HACE1 (BioGRID) [PMID 36038948]; HNRNPL (BioGRID) [PMID 28611215]; PLA2G10 (IntAct/BioGRID) [PMID 28514442, 33961781]; PRKN (BioGRID) [PMID 35256949]; RAD51 (IntAct/BioGRID) [PMID 23509288]; RIF1 (IntAct/BioGRID) [PMID 23509288]; RIGI (BioGRID) [PMID 32513696]; RMI1 (IntAct/BioGRID) [PMID 23509288]; RMI2 (IntAct/BioGRID) [PMID 23509288]; RNF38 (BioGRID) [PMID 30836988]; SWSAP1 (IntAct/BioGRID) [PMID 31665741, 33961781]; TOP3A (IntAct/BioGRID) [PMID 23509288]; TRIM25 (BioGRID) [PMID 29117863]; ZSWIM7 (IntAct/BioGRID) [PMID 31665741, 33961781].
SPIDR is in a complex with PDS5B (IntAct) [PMID 14681455, 21965664, 34253720, 34311385]; SWSAP1 (IntAct) [PMID 14681455, 21965664, 34253720, 34311385]; ZSWIM7 (IntAct) [PMID 14681455, 21965664, 34253720, 34311385].